Organism: Macaca mulatta
Source: Gene Ontology annotations
Aspect: cellular component
Evidence codes: IBA biological aspect of ancestor; IEA electronic annotation; ISS sequence or structural similarity

Genes annotated directly (6):
- BAZ1A (bromodomain adjacent to zinc finger domain 1A): is active in, IBA
- CHD1 (chromodomain helicase DNA binding protein 1): is active in, IEA
- EME1 (essential meiotic structure-specific endonuclease 1): is active in, IEA | located in, IEA
- HMGA2 (high mobility group AT-hook 2): located in, ISS
- SPIDR (scaffold protein involved in DNA repair): is active in, IBA | located in, IEA
- SPO11 (SPO11 initiator of meiotic double strand breaks): is active in, IBA

Genes annotated directly: located in, IEA (16):
MCM2 HNRNPU EXOSC9 SETX SMC2 SMARCB1 SLX4 RPA1 EME2 ATRX MACROH2A1 FIGNL1 BLM RAD51 A0A5F7ZUD2 SOX7

Genes annotated directly: colocalizes with, IEA (4):
NCAPD2, TOP1, IK, TOP2A

Further genes annotated to more specific terms (179):
A0A5F7ZRD9, ACTL6A, ACTR5, ACTR6, ACTR8, ADD3, AGO3, ANP32E, BAZ1B, BCAS2, BRCA1, BRCA2, BRD8, BRMS1, BRMS1L, C7H14orf39, CARM1, CCNB1IP1, CDC45, CDC5L, CDX2, CFDP1, CPSF6, DHX9, DMAP1,
DNMT3L, EP400, ETAA1, F6WB02, F7AVA3, F7DM39, FAM9B, FAM9C, FARSA, FKBP6, GINS1, GINS2, GINS3, GINS4, H2AX, H3-4, HDAC1, HDAC2, HELB, HLTF, HORMAD1, HORMAD2, HUS1, IHO1, ING1,
ING2, ING3, INO80, INO80B, INO80C, INO80D, INO80E, KASH5, KAT5, KIFAP3, KMT2E, LOC114669758, LOC703593, LOC719262, LRIF1, LRPPRC, LRWD1, MACROH2A2, MCM10, MCM3, MCM4, MCM5, MCM6, MCM7, MCRS1,
MEI4, MLH1, MMS22L, MSH4, MUS81, NCAPG, NCAPG2, NEK2, NFRKB, NIFK, NOL6, NUFIP1, ORC1, ORC2, ORC3, ORC4, ORC5, ORC6, PARP1, PCNA, PHF12, PLK1, PLRG1, POLA1, POLA2,
POLD2, POLD3, POLD4, POLE, POLE2, POLE3, POLE4, PRIM1, PRIM2, PRPF19, PSMC3IP, RAD1, RAD21, RAD21L1, RAD50, RAD51C, RAD9A, RAD9B, RCC1, REC8, REV1, RNF212, RNF212B, RPA2, RPA3,
RRS1, RSPH1, RUVBL1, RUVBL2, SAP130, SETD5, SFR1, SHOC1, SIN3A, SIN3B, SINHCAF, SIRT7, SLC5A8, SLX1A, SMARCA4, SMARCA5, SMARCAD1, SMARCAL1, SMC1B, SMC3, SMC4, SMCHD1, SRCAP, STAG3, SUDS3,
SUN2, SYCE1, SYCE1L, SYCE3, SYCP1, SYCP2, SYCP2L, SYCP3, SYN1, TEX11, TEX12, TFPT, TIMELESS, TIPIN, TONSL, TOPBP1, TRIM24, TTN, TWNK, UCHL5, VPS72, WAPL, WDHD1, XPA, XRCC3,
YY1, ZMIZ2, ZNHIT1, ZRANB3

GO term: nuclear chromosome
A chromosome that encodes the nuclear genome and is found in the nucleus of a eukaryotic cell during the cell cycle phases when the nucleus is intact.
Identifier: GO:0000228
Parent terms: is a chromosome; part of nuclear lumen
Child terms with annotated genes: condensed nuclear chromosome (67); GINS complex (5); Swr1 complex (13); Barr body (4); nuclear origin of replication recognition complex (8); perichromatin fibrils (5); epsilon DNA polymerase complex (4); nucleolar chromatin (1); Ino80 complex (16); Swi5-Sfr1 complex (3); Slx1-Slx4 complex (2); Set3 complex (2); nuclear replication fork (42); Rpd3L-Expanded complex (2); Sin3-type complex (12); CMG complex (11)
